# PMC3100315-pone.0020041.s006.xls-5 DGE Pten Vs Ptenp53 Human-Up In Pten P53 Genelist Human

Organism: Homo sapiens
Source: Enrichr library Rummagene signatures
Set type: gene sets mined from supplementary tables of open-access papers
Resource: https://rummagene.com/

Labelled up (136):
ACSL4 ADGRL3 ALDH1A3 AP1S2 APEX1 AREG ASB1 ASNS ATP10D ATP6V0C ATP6V1C1 B4GALT7 BCL2 CDON CDT1 CENPU CHAC1 CHEK2 CHL1 CHRDL1 CINP COX6A1 CRABP2 CS CSDC2
CYB5B DACT1 DCK DEK DGKE DHCR24 DKC1 DNAJA2 DNAJC6 DSN1 EGR3 EIF1AX EIF1AY EIF2S2 EIF4EBP1 EMP2 EPS15 EYA1 F13B FNBP1L FOSL1 GABRA2 GALC GOLPH3 GRK3
GSTO1 H2AZ1 HMGB2 HMGCR HMMR HNRNPDL HS3ST3B1 HSPA1A HSPA1B HSPB6 HTR3A IDH3A ILF3 INSIG1 KCNV1 KHSRP KIF13A KIF18A KLF4 LAPTM4B LIMD2 MAT2A MED1 MEGF6 MET
METTL1 MID1 MID2 MINPP1 MMP13 MTMR7 MXRA7 MYO1B NEK2 NGDN NIP7 NOC3L NUCLEOLIN NUDCD3 PAICS PAIP1 PCM1 PIM1 PPAT PSMA2 PSMA5 RCN2 RGS10 RGS17 RIOK2
RPP25 RPUSD2 SAP130 SF1 SLC25A13 SLC25A24 SLC25A44 SLC30A4 SLC38A1 SLC7A1 SNCAIP SOCS2 SSB STIL STK32B STRN3 STX11 SUV39H2 SYTL2 TECTA THRAP3 TM4SF1 TMED10 TNC TNFAIP6
TNIK TPM2 TRIP11 TUBA1B USP36 VAMP3 WDR76 WEE1 XAF1 YIPF4 YWHAQ

Study: PMC3100315
